Relations of Homo sapiens CDK5RAP3 in curated interaction databases, through Pathway Commons

CDK5RAP3 interacts with ALK (IntAct/BioGRID) [PMID 35384245]; AMTN (IntAct/BioGRID) [PMID 28514442]; ARL1 (IntAct/BioGRID) [PMID 17353931]; ATG16L1 (BioGRID) [PMID 30196744]; ATP2A1 (BioGRID) [PMID 34079125]; B3GAT1 (BioGRID) [PMID 34079125]; B4GALNT3 (BioGRID) [PMID 33961781]; BANF1 (IntAct) [PMID 17353931]; BCAP31 (BioGRID) [PMID 34079125]; BSG (BioGRID) [PMID 34709727]; C9orf78 (BioGRID) [PMID 35241646]; CAMK2D (IntAct) [PMID 29426014]; CANX (IntAct/BioGRID) [PMID 29568061]; CARTPT (BioGRID) [PMID 33961781]; CCDC47 (BioGRID) [PMID 35271311]; CCDC6 (BioGRID) [PMID 35384245]; CD226 (BioGRID) [PMID 33961781]; CD274 (IntAct/BioGRID) [PMID 26186194, 28514442, 33961781]; CDH4 (BioGRID) [PMID 20228063]; CDK5 (HPRD) [PMID 10721722]; CDK5R1 (BioGRID/HPRD) [PMID 10915792, 11882646]; CDK5RAP2 (HPRD) [PMID 10721722]; CDKN2A (BioGRID) [PMID 16173922, 23028987, 28027003]; CFTR (IntAct) [PMID 36012204]; CHEK1 (BioGRID) [PMID 19223857].
CDK5RAP3 interacts with CHEK2 (BioGRID) [PMID 19223857]; CKAP4 (BioGRID) [PMID 34079125]; CLEC4D (BioGRID) [PMID 34709727]; CLEC4E (BioGRID) [PMID 34709727]; COMTD1 (BioGRID) [PMID 33961781]; CREBBP (HPRD) [PMID 16012757]; CRMP1 (IntAct/BioGRID/HPRD) [PMID 16169070]; CXADR (BioGRID) [PMID 34079125]; DDRGK1 (IntAct/BioGRID) [PMID 17353931, 20228063, 26186194, 28514442, 32807901, 33961781 and 1 more]; DERL1 (BioGRID) [PMID 34079125]; DHX36 (IntAct) [PMID 17353931]; DIS3L2 (BioGRID) [PMID 35831314]; DISC1 (IntAct/BioGRID) [PMID 17043677, 31413325]; DMBT1 (IntAct) [PMID 17353931]; DNAJB6 (BioGRID) [PMID 33961781]; DNAJC1 (BioGRID) [PMID 33957083]; DNAJC25 (BioGRID) [PMID 33957083]; DPP4 (BioGRID) [PMID 34709727]; EFNA4 (BioGRID) [PMID 33961781]; EGFR (IntAct/BioGRID) [PMID 35384245]; ELAVL1 (BioGRID) [PMID 28027003]; ELOVL5 (BioGRID) [PMID 34079125]; EMD (BioGRID) [PMID 34079125]; EPHA5 (IntAct/BioGRID) [PMID 35384245]; EPHA8 (IntAct/BioGRID) [PMID 35384245].
CDK5RAP3 interacts with ERBB2 (IntAct/BioGRID) [PMID 35384245]; ESR1 (IntAct/BioGRID) [PMID 31527615]; ESR2 (BioGRID) [PMID 29509190]; ESS2 (BioGRID) [PMID 21988832]; FGFR1 (IntAct/BioGRID) [PMID 35384245]; FKBP6 (IntAct/BioGRID) [PMID 25416956, 25910212, 31515488, 32296183]; FKBP8 (BioGRID) [PMID 32877691]; FLT4 (IntAct/BioGRID) [PMID 35384245]; FURIN (BioGRID) [PMID 34709727]; GJA1 (BioGRID) [PMID 34079125]; GJD3 (BioGRID) [PMID 34079125]; GLCE (BioGRID) [PMID 33961781]; HNF4A (BIND) [PMID 14988562]; HSCB (IntAct/BioGRID) [PMID 28380382]; HSD17B11 (BioGRID) [PMID 34079125]; HSD3B7 (BioGRID) [PMID 34079125]; HSPA1A (BioGRID) [PMID 32687490]; HSPA1B (BioGRID) [PMID 32687490]; HSPA4 (BioGRID) [PMID 20164180, 20228063]; HSPA7 (BioGRID) [PMID 32687490]; HSPA8 (BioGRID) [PMID 20164180]; HSPB1 (IntAct/BioGRID) [PMID 25277244]; HUWE1 (BioGRID) [PMID 20164180]; IGF1R (IntAct/BioGRID) [PMID 35384245]; IGHA1 (IntAct) [PMID 17353931].
CDK5RAP3 interacts with IGKC (IntAct) [PMID 17353931]; INSR (IntAct/BioGRID) [PMID 35384245]; IRAG1 (BioGRID) [PMID 33961781]; JUP (IntAct) [PMID 17353931]; KHK (IntAct/BioGRID) [PMID 17353931]; KPNA2 (BioGRID) [PMID 21988832]; LAMP1 (IntAct/BioGRID) [PMID 29568061]; LMNB1 (BioGRID) [PMID 34079125]; LNPK (BioGRID) [PMID 34079125]; LRRC59 (BioGRID) [PMID 34079125]; LTF (IntAct) [PMID 17353931]; LYPD6B (BioGRID) [PMID 20164180]; MAP1LC3B (BioGRID) [PMID 31006538]; MAPK14 (BioGRID) [PMID 21283629]; MAPRE1 (BioGRID) [PMID 35271311]; MDM2 (BioGRID) [PMID 16173922, 28027003]; MKI67 (IntAct/BioGRID) [PMID 26949251]; MME (IntAct/BioGRID) [PMID 17342744]; MRPS7 (IntAct/BioGRID) [PMID 28514442]; NCLN (BioGRID) [PMID 35271311]; NPM1 (BioGRID) [PMID 20164180]; NTRK3 (IntAct/BioGRID) [PMID 35384245]; NUP155 (BioGRID) [PMID 34079125]; OR6T1 (BioGRID) [PMID 33961781]; OTUD4 (IntAct) [PMID 17353931].
CDK5RAP3 interacts with OTULINL (BioGRID) [PMID 31056421]; PACC1 (IntAct/BioGRID) [PMID 28514442, 33961781]; PANX1 (BioGRID) [PMID 34079125]; PCM1 (BioGRID) [PMID 35384245]; PDGFRB (IntAct/BioGRID) [PMID 35384245]; PDIA3 (IntAct/BioGRID) [PMID 30021884]; PIP4P2 (IntAct/BioGRID) [PMID 20164180, 28514442, 33961781]; PLD2 (IntAct/BioGRID) [PMID 28514442, 33961781]; PPIA (BioGRID) [PMID 17353931]; PPM1D (BioGRID) [PMID 28027003]; PRKAB1 (IntAct) [PMID 17353931]; PRKN (BioGRID) [PMID 35256949, 35509820]; PRNP (BioGRID) [PMID 36543142]; PSMD10 (BioGRID) [PMID 17353931]; PTPN1 (BioGRID) [PMID 32877691]; PXMP2 (BioGRID) [PMID 34079125]; RAB11A (BioGRID) [PMID 34079125]; RAB3B (BioGRID) [PMID 34079125]; RAB4A (BioGRID) [PMID 34079125]; RAB5A (BioGRID) [PMID 34079125]; RAB7A (BioGRID) [PMID 34432599]; RAB9A (BioGRID) [PMID 34079125]; RARA (BioGRID) [PMID 20164180]; RDX (BioGRID) [PMID 34079125]; REEP5 (BioGRID) [PMID 34079125].
CDK5RAP3 interacts with RELA (IntAct) [PMID 17785205]; RET (IntAct/BioGRID) [PMID 35384245]; RHOA (BioGRID) [PMID 31871319]; ROR2 (IntAct/BioGRID) [PMID 35384245]; ROS1 (IntAct/BioGRID) [PMID 35384245]; RPL10A (BioGRID) [PMID 20164180]; RPL36 (IntAct) [PMID 17353931]; RPN1 (BioGRID) [PMID 34079125]; RPN2 (BioGRID) [PMID 34079125]; RPS10 (BioGRID) [PMID 35831314]; RPS3 (BioGRID) [PMID 20164180]; S100P (BioGRID) [PMID 33961781]; SEC61B (BioGRID) [PMID 32788342, 34079125]; SEC62 (BioGRID) [PMID 34079125]; SEC63 (BioGRID) [PMID 33957083]; SIGLECL1 (IntAct/BioGRID) [PMID 28514442, 33961781]; SMAD4 (BioGRID) [PMID 31932471]; SMNDC1 (IntAct/BioGRID) [PMID 17353931]; SRPRB (IntAct/BioGRID/HPRD) [PMID 16169070, 26186194, 28514442, 33961781]; SSR1 (BioGRID) [PMID 34079125]; ST6GALNAC6 (BioGRID) [PMID 33961781]; ST7 (BioGRID) [PMID 29395067]; STIM1 (BioGRID) [PMID 34079125]; STX4 (BioGRID) [PMID 34079125]; STX7 (BioGRID) [PMID 34079125].
CDK5RAP3 interacts with STYK1 (IntAct/BioGRID) [PMID 35384245]; SYVN1 (BioGRID) [PMID 31056421]; TAB1 (BioGRID) [PMID 21988832]; TAX1BP3 (BioGRID) [PMID 23028987]; TMED1 (IntAct/BioGRID) [PMID 28514442, 33961781]; TMED10 (BioGRID) [PMID 33961781, 35271311]; TMED2 (BioGRID) [PMID 33961781]; TMED4 (IntAct/BioGRID) [PMID 28514442, 33961781]; TMED5 (BioGRID) [PMID 33961781]; TMED9 (IntAct/BioGRID) [PMID 28514442]; TMPO (BioGRID) [PMID 34079125]; TMPRSS11B (BioGRID) [PMID 34709727]; TMPRSS13 (BioGRID) [PMID 33961781]; TMPRSS2 (BioGRID) [PMID 34709727]; TMPRSS4 (BioGRID) [PMID 34709727]; TMT1A (BioGRID) [PMID 34079125]; TNRC6A (BioGRID) [PMID 28813667]; TPTE2 (IntAct/BioGRID) [PMID 28514442]; TRIM28 (BioGRID) [PMID 29955894]; TRIM44 (IntAct/BioGRID) [PMID 28514442, 33961781]; TRIM67 (BioGRID) [PMID 36215168]; TSPYL4 (IntAct/BioGRID) [PMID 25416956, 32296183]; TUBG1 (BioGRID) [PMID 21465471]; UBC (BioGRID) [PMID 20164180]; UFC1 (IntAct/BioGRID) [PMID 17353931, 20164180, 37595036].
CDK5RAP3 interacts with UFL1 (IntAct/BioGRID) [PMID 17353931, 20164180, 28514442, 32296183, 32807901, 33961781 and 1 more]; UFM1 (IntAct/BioGRID) [PMID 17353931, 37595036]; UPF2 (BioGRID) [PMID 33961781]; UPF3A (IntAct/BioGRID) [PMID 28514442]; VHL (BioGRID) [PMID 35205757]; WWC3 (IntAct) [PMID 17353931]; XYLT1 (BioGRID) [PMID 33961781]; ZNF787 (BioGRID) [PMID 33961781]; ZRANB1 (BioGRID) [PMID 35944360].